intracellular membrane-bounded organelle (GO:0043231) (part 1 of 2)
Homo sapiens, miEAA, GO Annotations indirect mature

microRNAs (2422):
hsa-let-7a-2-3p, hsa-let-7a-3p, hsa-let-7a-5p, hsa-let-7b-3p, hsa-let-7b-5p, hsa-let-7c-3p, hsa-let-7c-5p, hsa-let-7d-5p, hsa-let-7e-5p, hsa-let-7f-1-3p, hsa-let-7f-2-3p, hsa-let-7f-5p, hsa-let-7g-3p, hsa-let-7g-5p, hsa-let-7i-5p, hsa-miR-1-3p, hsa-miR-1-5p, hsa-miR-100-3p, hsa-miR-100-5p, hsa-miR-101-3p, hsa-miR-101-5p, hsa-miR-103a-2-5p, hsa-miR-103a-3p, hsa-miR-103b, hsa-miR-105-3p,
hsa-miR-105-5p, hsa-miR-106a-3p, hsa-miR-106a-5p, hsa-miR-106b-3p, hsa-miR-106b-5p, hsa-miR-107, hsa-miR-10a-3p, hsa-miR-10a-5p, hsa-miR-10b-3p, hsa-miR-10b-5p, hsa-miR-1178-3p, hsa-miR-1178-5p, hsa-miR-1179, hsa-miR-1180-5p, hsa-miR-1182, hsa-miR-1183, hsa-miR-1184, hsa-miR-1185-1-3p, hsa-miR-1185-2-3p, hsa-miR-1185-5p, hsa-miR-1193, hsa-miR-1197, hsa-miR-1199-5p, hsa-miR-1200, hsa-miR-1202,
hsa-miR-1203, hsa-miR-1204, hsa-miR-1205, hsa-miR-1206, hsa-miR-1207-3p, hsa-miR-1207-5p, hsa-miR-1208, hsa-miR-122-3p, hsa-miR-122-5p, hsa-miR-1224-3p, hsa-miR-1224-5p, hsa-miR-1225-3p, hsa-miR-1225-5p, hsa-miR-1226-3p, hsa-miR-1226-5p, hsa-miR-1227-3p, hsa-miR-1227-5p, hsa-miR-1228-3p, hsa-miR-1228-5p, hsa-miR-1229-3p, hsa-miR-1229-5p, hsa-miR-122b-3p, hsa-miR-122b-5p, hsa-miR-1231, hsa-miR-1233-3p,
hsa-miR-1233-5p, hsa-miR-1234-3p, hsa-miR-1236-3p, hsa-miR-1236-5p, hsa-miR-1237-3p, hsa-miR-1237-5p, hsa-miR-1238-3p, hsa-miR-1238-5p, hsa-miR-124-3p, hsa-miR-124-5p, hsa-miR-1243, hsa-miR-1244, hsa-miR-1245a, hsa-miR-1245b-3p, hsa-miR-1245b-5p, hsa-miR-1247-3p, hsa-miR-1247-5p, hsa-miR-1248, hsa-miR-1249-3p, hsa-miR-1249-5p, hsa-miR-1250-3p, hsa-miR-1251-3p, hsa-miR-1252-3p, hsa-miR-1252-5p, hsa-miR-1253,
hsa-miR-1255a, hsa-miR-1255b-5p, hsa-miR-1256, hsa-miR-1257, hsa-miR-1258, hsa-miR-125a-3p, hsa-miR-125a-5p, hsa-miR-125b-1-3p, hsa-miR-125b-2-3p, hsa-miR-125b-5p, hsa-miR-126-3p, hsa-miR-126-5p, hsa-miR-1260a, hsa-miR-1260b, hsa-miR-1261, hsa-miR-1262, hsa-miR-1263, hsa-miR-1264, hsa-miR-1265, hsa-miR-1266-3p, hsa-miR-1266-5p, hsa-miR-1267, hsa-miR-1268a, hsa-miR-1268b, hsa-miR-1269a,
hsa-miR-1269b, hsa-miR-127-3p, hsa-miR-127-5p, hsa-miR-1270, hsa-miR-1271-3p, hsa-miR-1271-5p, hsa-miR-1272, hsa-miR-1273c, hsa-miR-1273h-3p, hsa-miR-1273h-5p, hsa-miR-1275, hsa-miR-1276, hsa-miR-1277-3p, hsa-miR-1277-5p, hsa-miR-1278, hsa-miR-1279, hsa-miR-128-1-5p, hsa-miR-128-2-5p, hsa-miR-128-3p, hsa-miR-1281, hsa-miR-1282, hsa-miR-1283, hsa-miR-1284, hsa-miR-1285-3p, hsa-miR-1285-5p,
hsa-miR-1286, hsa-miR-1287-5p, hsa-miR-1288-3p, hsa-miR-1288-5p, hsa-miR-1289, hsa-miR-129-1-3p, hsa-miR-129-2-3p, hsa-miR-129-5p, hsa-miR-1290, hsa-miR-1291, hsa-miR-1292-3p, hsa-miR-1292-5p, hsa-miR-1293, hsa-miR-1294, hsa-miR-1295a, hsa-miR-1295b-3p, hsa-miR-1295b-5p, hsa-miR-1296-3p, hsa-miR-1296-5p, hsa-miR-1297, hsa-miR-1298-3p, hsa-miR-1298-5p, hsa-miR-1299, hsa-miR-1301-3p, hsa-miR-1301-5p,
hsa-miR-1302, hsa-miR-1303, hsa-miR-1304-3p, hsa-miR-1304-5p, hsa-miR-1305, hsa-miR-1306-5p, hsa-miR-1307-3p, hsa-miR-130a-3p, hsa-miR-130a-5p, hsa-miR-130b-3p, hsa-miR-130b-5p, hsa-miR-132-3p, hsa-miR-132-5p, hsa-miR-1321, hsa-miR-1323, hsa-miR-1324, hsa-miR-133a-3p, hsa-miR-133a-5p, hsa-miR-133b, hsa-miR-134-3p, hsa-miR-134-5p, hsa-miR-1343-3p, hsa-miR-1343-5p, hsa-miR-135a-3p, hsa-miR-135a-5p,
hsa-miR-135b-3p, hsa-miR-135b-5p, hsa-miR-136-3p, hsa-miR-136-5p, hsa-miR-137-3p, hsa-miR-138-1-3p, hsa-miR-138-2-3p, hsa-miR-138-5p, hsa-miR-139-3p, hsa-miR-139-5p, hsa-miR-140-3p, hsa-miR-140-5p, hsa-miR-141-3p, hsa-miR-141-5p, hsa-miR-142-3p, hsa-miR-142-5p, hsa-miR-143-3p, hsa-miR-143-5p, hsa-miR-144-3p, hsa-miR-144-5p, hsa-miR-145-3p, hsa-miR-145-5p, hsa-miR-1468-3p, hsa-miR-146a-3p, hsa-miR-146a-5p,
hsa-miR-146b-3p, hsa-miR-146b-5p, hsa-miR-1470, hsa-miR-147a, hsa-miR-148a-3p, hsa-miR-148a-5p, hsa-miR-148b-3p, hsa-miR-148b-5p, hsa-miR-149-3p, hsa-miR-149-5p, hsa-miR-150-3p, hsa-miR-150-5p, hsa-miR-151a-3p, hsa-miR-151a-5p, hsa-miR-151b, hsa-miR-152-3p, hsa-miR-152-5p, hsa-miR-153-3p, hsa-miR-153-5p, hsa-miR-1537-3p, hsa-miR-1537-5p, hsa-miR-1538, hsa-miR-1539, hsa-miR-154-3p, hsa-miR-154-5p,
hsa-miR-155-3p, hsa-miR-155-5p, hsa-miR-1587, hsa-miR-15a-3p, hsa-miR-15a-5p, hsa-miR-15b-3p, hsa-miR-15b-5p, hsa-miR-16-1-3p, hsa-miR-16-2-3p, hsa-miR-16-5p, hsa-miR-17-3p, hsa-miR-17-5p, hsa-miR-181a-2-3p, hsa-miR-181a-3p, hsa-miR-181a-5p, hsa-miR-181b-2-3p, hsa-miR-181b-3p, hsa-miR-181b-5p, hsa-miR-181c-3p, hsa-miR-181c-5p, hsa-miR-181d-3p, hsa-miR-181d-5p, hsa-miR-182-3p, hsa-miR-182-5p, hsa-miR-1825,
hsa-miR-1827, hsa-miR-183-3p, hsa-miR-183-5p, hsa-miR-184, hsa-miR-185-3p, hsa-miR-185-5p, hsa-miR-186-3p, hsa-miR-186-5p, hsa-miR-187-5p, hsa-miR-188-3p, hsa-miR-188-5p, hsa-miR-18a-3p, hsa-miR-18a-5p, hsa-miR-18b-5p, hsa-miR-1908-3p, hsa-miR-1908-5p, hsa-miR-1909-3p, hsa-miR-1909-5p, hsa-miR-190a-3p, hsa-miR-190a-5p, hsa-miR-190b-5p, hsa-miR-191-3p, hsa-miR-191-5p, hsa-miR-1910-3p, hsa-miR-1910-5p,
hsa-miR-1911-3p, hsa-miR-1911-5p, hsa-miR-1912-3p, hsa-miR-1913, hsa-miR-1914-3p, hsa-miR-1914-5p, hsa-miR-1915-3p, hsa-miR-1915-5p, hsa-miR-192-3p, hsa-miR-192-5p, hsa-miR-193a-3p, hsa-miR-193a-5p, hsa-miR-193b-3p, hsa-miR-193b-5p, hsa-miR-194-3p, hsa-miR-194-5p, hsa-miR-195-3p, hsa-miR-195-5p, hsa-miR-196a-3p, hsa-miR-196a-5p, hsa-miR-196b-3p, hsa-miR-196b-5p, hsa-miR-197-3p, hsa-miR-197-5p, hsa-miR-1972,
hsa-miR-1976, hsa-miR-198, hsa-miR-199a-3p, hsa-miR-199a-5p, hsa-miR-199b-3p, hsa-miR-199b-5p, hsa-miR-19a-3p, hsa-miR-19a-5p, hsa-miR-19b-1-5p, hsa-miR-19b-2-5p, hsa-miR-19b-3p, hsa-miR-200a-3p, hsa-miR-200a-5p, hsa-miR-200b-3p, hsa-miR-200b-5p, hsa-miR-200c-3p, hsa-miR-200c-5p, hsa-miR-202-3p, hsa-miR-202-5p, hsa-miR-203a-3p, hsa-miR-203a-5p, hsa-miR-203b-3p, hsa-miR-203b-5p, hsa-miR-204-3p, hsa-miR-204-5p,
hsa-miR-205-3p, hsa-miR-205-5p, hsa-miR-2052, hsa-miR-2053, hsa-miR-2054, hsa-miR-206, hsa-miR-208a-3p, hsa-miR-208a-5p, hsa-miR-208b-3p, hsa-miR-208b-5p, hsa-miR-20a-3p, hsa-miR-20a-5p, hsa-miR-20b-3p, hsa-miR-20b-5p, hsa-miR-21-3p, hsa-miR-21-5p, hsa-miR-210-3p, hsa-miR-210-5p, hsa-miR-211-3p, hsa-miR-211-5p, hsa-miR-2110, hsa-miR-2113, hsa-miR-2114-3p, hsa-miR-2114-5p, hsa-miR-2115-3p,
hsa-miR-2115-5p, hsa-miR-2116-3p, hsa-miR-2117, hsa-miR-212-3p, hsa-miR-212-5p, hsa-miR-214-3p, hsa-miR-214-5p, hsa-miR-215-3p, hsa-miR-215-5p, hsa-miR-216a-3p, hsa-miR-216a-5p, hsa-miR-216b-3p, hsa-miR-216b-5p, hsa-miR-217-5p, hsa-miR-218-1-3p, hsa-miR-218-2-3p, hsa-miR-218-5p, hsa-miR-219a-1-3p, hsa-miR-219a-2-3p, hsa-miR-219a-5p, hsa-miR-219b-3p, hsa-miR-219b-5p, hsa-miR-22-3p, hsa-miR-22-5p, hsa-miR-221-3p,
hsa-miR-221-5p, hsa-miR-222-3p, hsa-miR-222-5p, hsa-miR-223-3p, hsa-miR-223-5p, hsa-miR-224-3p, hsa-miR-224-5p, hsa-miR-2276-3p, hsa-miR-2276-5p, hsa-miR-2277-3p, hsa-miR-2278, hsa-miR-2355-3p, hsa-miR-2355-5p, hsa-miR-2392, hsa-miR-23a-3p, hsa-miR-23a-5p, hsa-miR-23b-3p, hsa-miR-23b-5p, hsa-miR-23c, hsa-miR-24-1-5p, hsa-miR-24-2-5p, hsa-miR-24-3p, hsa-miR-2467-3p, hsa-miR-2467-5p, hsa-miR-25-3p,
hsa-miR-25-5p, hsa-miR-2681-3p, hsa-miR-2681-5p, hsa-miR-2682-3p, hsa-miR-2682-5p, hsa-miR-26a-1-3p, hsa-miR-26a-2-3p, hsa-miR-26a-5p, hsa-miR-26b-3p, hsa-miR-26b-5p, hsa-miR-27a-3p, hsa-miR-27a-5p, hsa-miR-27b-3p, hsa-miR-27b-5p, hsa-miR-28-3p, hsa-miR-28-5p, hsa-miR-2861, hsa-miR-2909, hsa-miR-296-3p, hsa-miR-296-5p, hsa-miR-297, hsa-miR-298, hsa-miR-299-5p, hsa-miR-29a-3p, hsa-miR-29a-5p,
hsa-miR-29b-1-5p, hsa-miR-29b-2-5p, hsa-miR-29b-3p, hsa-miR-29c-3p, hsa-miR-29c-5p, hsa-miR-300, hsa-miR-301a-3p, hsa-miR-301a-5p, hsa-miR-301b-3p, hsa-miR-301b-5p, hsa-miR-302a-3p, hsa-miR-302a-5p, hsa-miR-302b-3p, hsa-miR-302b-5p, hsa-miR-302c-3p, hsa-miR-302c-5p, hsa-miR-302d-3p, hsa-miR-302d-5p, hsa-miR-302e, hsa-miR-302f, hsa-miR-3064-3p, hsa-miR-3064-5p, hsa-miR-3065-3p, hsa-miR-3065-5p, hsa-miR-3074-3p,
hsa-miR-3074-5p, hsa-miR-30a-3p, hsa-miR-30a-5p, hsa-miR-30b-3p, hsa-miR-30b-5p, hsa-miR-30c-1-3p, hsa-miR-30c-2-3p, hsa-miR-30c-5p, hsa-miR-30d-3p, hsa-miR-30d-5p, hsa-miR-30e-3p, hsa-miR-30e-5p, hsa-miR-31-3p, hsa-miR-31-5p, hsa-miR-3115, hsa-miR-3116, hsa-miR-3117-3p, hsa-miR-3117-5p, hsa-miR-3118, hsa-miR-3119, hsa-miR-3120-3p, hsa-miR-3120-5p, hsa-miR-3121-3p, hsa-miR-3121-5p, hsa-miR-3122,
hsa-miR-3123, hsa-miR-3124-3p, hsa-miR-3125, hsa-miR-3126-3p, hsa-miR-3126-5p, hsa-miR-3127-3p, hsa-miR-3127-5p, hsa-miR-3128, hsa-miR-3129-3p, hsa-miR-3129-5p, hsa-miR-3130-3p, hsa-miR-3130-5p, hsa-miR-3131, hsa-miR-3132, hsa-miR-3133, hsa-miR-3134, hsa-miR-3135a, hsa-miR-3135b, hsa-miR-3136-3p, hsa-miR-3136-5p, hsa-miR-3137, hsa-miR-3138, hsa-miR-3139, hsa-miR-3140-3p, hsa-miR-3140-5p,
hsa-miR-3141, hsa-miR-3142, hsa-miR-3143, hsa-miR-3144-3p, hsa-miR-3144-5p, hsa-miR-3145-5p, hsa-miR-3147, hsa-miR-3148, hsa-miR-3149, hsa-miR-3150a-3p, hsa-miR-3150a-5p, hsa-miR-3150b-3p, hsa-miR-3150b-5p, hsa-miR-3151-3p, hsa-miR-3151-5p, hsa-miR-3152-3p, hsa-miR-3152-5p, hsa-miR-3153, hsa-miR-3154, hsa-miR-3155a, hsa-miR-3155b, hsa-miR-3156-3p, hsa-miR-3156-5p, hsa-miR-3157-3p, hsa-miR-3157-5p,
hsa-miR-3158-3p, hsa-miR-3158-5p, hsa-miR-3159, hsa-miR-3160-3p, hsa-miR-3160-5p, hsa-miR-3161, hsa-miR-3162-3p, hsa-miR-3162-5p, hsa-miR-3163, hsa-miR-3164, hsa-miR-3165, hsa-miR-3166, hsa-miR-3167, hsa-miR-3168, hsa-miR-3169, hsa-miR-3170, hsa-miR-3173-3p, hsa-miR-3173-5p, hsa-miR-3174, hsa-miR-3175, hsa-miR-3176, hsa-miR-3177-3p, hsa-miR-3177-5p, hsa-miR-3178, hsa-miR-3179,
hsa-miR-3180, hsa-miR-3180-3p, hsa-miR-3180-5p, hsa-miR-3182, hsa-miR-3183, hsa-miR-3184-3p, hsa-miR-3184-5p, hsa-miR-3185, hsa-miR-3186-5p, hsa-miR-3187-3p, hsa-miR-3187-5p, hsa-miR-3188, hsa-miR-3189-3p, hsa-miR-3189-5p, hsa-miR-3190-3p, hsa-miR-3190-5p, hsa-miR-3191-3p, hsa-miR-3191-5p, hsa-miR-3192-3p, hsa-miR-3192-5p, hsa-miR-3194-3p, hsa-miR-3194-5p, hsa-miR-3195, hsa-miR-3196, hsa-miR-3198,
hsa-miR-3199, hsa-miR-32-3p, hsa-miR-32-5p, hsa-miR-3200-3p, hsa-miR-3200-5p, hsa-miR-3201, hsa-miR-3202, hsa-miR-320a-3p, hsa-miR-320b, hsa-miR-320c, hsa-miR-320d, hsa-miR-320e, hsa-miR-323a-3p, hsa-miR-323a-5p, hsa-miR-323b-3p, hsa-miR-323b-5p, hsa-miR-324-3p, hsa-miR-324-5p, hsa-miR-325, hsa-miR-326, hsa-miR-328-3p, hsa-miR-328-5p, hsa-miR-329-3p, hsa-miR-329-5p, hsa-miR-330-3p,
hsa-miR-330-5p, hsa-miR-331-3p, hsa-miR-331-5p, hsa-miR-335-3p, hsa-miR-335-5p, hsa-miR-337-3p, hsa-miR-338-3p, hsa-miR-338-5p, hsa-miR-339-5p, hsa-miR-33a-3p, hsa-miR-33a-5p, hsa-miR-33b-3p, hsa-miR-33b-5p, hsa-miR-340-3p, hsa-miR-340-5p, hsa-miR-342-3p, hsa-miR-342-5p, hsa-miR-345-3p, hsa-miR-345-5p, hsa-miR-346, hsa-miR-34a-3p, hsa-miR-34a-5p, hsa-miR-34b-3p, hsa-miR-34b-5p, hsa-miR-34c-3p,
hsa-miR-34c-5p, hsa-miR-3529-3p, hsa-miR-3529-5p, hsa-miR-3605-3p, hsa-miR-3605-5p, hsa-miR-3606-3p, hsa-miR-3606-5p, hsa-miR-3609, hsa-miR-361-3p, hsa-miR-361-5p, hsa-miR-3610, hsa-miR-3611, hsa-miR-3612, hsa-miR-3613-3p, hsa-miR-3614-3p, hsa-miR-3614-5p, hsa-miR-3615, hsa-miR-3616-3p, hsa-miR-3616-5p, hsa-miR-3617-3p, hsa-miR-3617-5p, hsa-miR-3619-3p, hsa-miR-3619-5p, hsa-miR-362-3p, hsa-miR-362-5p,
hsa-miR-3620-3p, hsa-miR-3620-5p, hsa-miR-3621, hsa-miR-3622a-3p, hsa-miR-3622a-5p, hsa-miR-3622b-3p, hsa-miR-3622b-5p, hsa-miR-363-3p, hsa-miR-363-5p, hsa-miR-3646, hsa-miR-3648, hsa-miR-3649, hsa-miR-3650, hsa-miR-3651, hsa-miR-3652, hsa-miR-3655, hsa-miR-3657, hsa-miR-3658, hsa-miR-3659, hsa-miR-365a-3p, hsa-miR-365a-5p, hsa-miR-365b-3p, hsa-miR-365b-5p, hsa-miR-3660, hsa-miR-3661,
hsa-miR-3662, hsa-miR-3663-3p, hsa-miR-3663-5p, hsa-miR-3664-3p, hsa-miR-3664-5p, hsa-miR-3665, hsa-miR-3666, hsa-miR-3667-3p, hsa-miR-3667-5p, hsa-miR-3668, hsa-miR-367-3p, hsa-miR-367-5p, hsa-miR-3671, hsa-miR-3672, hsa-miR-3674, hsa-miR-3675-3p, hsa-miR-3675-5p, hsa-miR-3677-3p, hsa-miR-3677-5p, hsa-miR-3678-3p, hsa-miR-3678-5p, hsa-miR-3679-3p, hsa-miR-3679-5p, hsa-miR-3680-3p, hsa-miR-3680-5p,
hsa-miR-3681-3p, hsa-miR-3681-5p, hsa-miR-3682-3p, hsa-miR-3682-5p, hsa-miR-3683, hsa-miR-3685, hsa-miR-3686, hsa-miR-3688-3p, hsa-miR-3688-5p, hsa-miR-3689a-3p, hsa-miR-3689a-5p, hsa-miR-3689b-3p, hsa-miR-3689b-5p, hsa-miR-3689c, hsa-miR-3689d, hsa-miR-3689e, hsa-miR-3689f, hsa-miR-369-3p, hsa-miR-3690, hsa-miR-3691-3p, hsa-miR-3691-5p, hsa-miR-3692-3p, hsa-miR-3692-5p, hsa-miR-370-3p, hsa-miR-370-5p,
hsa-miR-3713, hsa-miR-3714, hsa-miR-371a-3p, hsa-miR-371a-5p, hsa-miR-371b-3p, hsa-miR-371b-5p, hsa-miR-372-3p, hsa-miR-372-5p, hsa-miR-373-3p, hsa-miR-373-5p, hsa-miR-374a-3p, hsa-miR-374a-5p, hsa-miR-374b-3p, hsa-miR-374b-5p, hsa-miR-374c-5p, hsa-miR-375-3p, hsa-miR-376a-2-5p, hsa-miR-376a-3p, hsa-miR-376a-5p, hsa-miR-376b-3p, hsa-miR-376b-5p, hsa-miR-376c-3p, hsa-miR-376c-5p, hsa-miR-377-3p, hsa-miR-377-5p,
hsa-miR-378a-3p, hsa-miR-378a-5p, hsa-miR-378c, hsa-miR-378g, hsa-miR-378j, hsa-miR-379-3p, hsa-miR-379-5p, hsa-miR-380-3p, hsa-miR-380-5p, hsa-miR-381-3p, hsa-miR-381-5p, hsa-miR-382-3p, hsa-miR-382-5p, hsa-miR-383-3p, hsa-miR-383-5p, hsa-miR-384, hsa-miR-3908, hsa-miR-3909, hsa-miR-3910, hsa-miR-3911, hsa-miR-3912-5p, hsa-miR-3913-5p, hsa-miR-3914, hsa-miR-3915, hsa-miR-3916,
hsa-miR-3918, hsa-miR-3919, hsa-miR-3920, hsa-miR-3921, hsa-miR-3922-3p, hsa-miR-3922-5p, hsa-miR-3923, hsa-miR-3924, hsa-miR-3925-3p, hsa-miR-3925-5p, hsa-miR-3926, hsa-miR-3927-3p, hsa-miR-3927-5p, hsa-miR-3928-3p, hsa-miR-3928-5p, hsa-miR-3929, hsa-miR-3934-3p, hsa-miR-3934-5p, hsa-miR-3935, hsa-miR-3936, hsa-miR-3937, hsa-miR-3938, hsa-miR-3939, hsa-miR-3940-3p, hsa-miR-3940-5p,
hsa-miR-3941, hsa-miR-3942-3p, hsa-miR-3942-5p, hsa-miR-3943, hsa-miR-3944-5p, hsa-miR-3945, hsa-miR-3960, hsa-miR-3972, hsa-miR-3973, hsa-miR-3974, hsa-miR-3975, hsa-miR-3976, hsa-miR-3977, hsa-miR-3978, hsa-miR-409-3p, hsa-miR-409-5p, hsa-miR-410-3p, hsa-miR-410-5p, hsa-miR-411-3p, hsa-miR-411-5p, hsa-miR-412-3p, hsa-miR-412-5p, hsa-miR-421, hsa-miR-422a, hsa-miR-423-3p,
hsa-miR-423-5p, hsa-miR-424-5p, hsa-miR-425-5p, hsa-miR-4251, hsa-miR-4252, hsa-miR-4253, hsa-miR-4254, hsa-miR-4255, hsa-miR-4256, hsa-miR-4257, hsa-miR-4258, hsa-miR-4259, hsa-miR-4260, hsa-miR-4261, hsa-miR-4262, hsa-miR-4263, hsa-miR-4264, hsa-miR-4265, hsa-miR-4266, hsa-miR-4267, hsa-miR-4268, hsa-miR-4269, hsa-miR-4270, hsa-miR-4271, hsa-miR-4272,
hsa-miR-4273, hsa-miR-4274, hsa-miR-4275, hsa-miR-4276, hsa-miR-4277, hsa-miR-4278, hsa-miR-4279, hsa-miR-4280, hsa-miR-4281, hsa-miR-4282, hsa-miR-4283, hsa-miR-4284, hsa-miR-4285, hsa-miR-4286, hsa-miR-4287, hsa-miR-4288, hsa-miR-4289, hsa-miR-429, hsa-miR-4290, hsa-miR-4291, hsa-miR-4292, hsa-miR-4293, hsa-miR-4294, hsa-miR-4295, hsa-miR-4296,
hsa-miR-4297, hsa-miR-4298, hsa-miR-4299, hsa-miR-4300, hsa-miR-4301, hsa-miR-4302, hsa-miR-4303, hsa-miR-4305, hsa-miR-4306, hsa-miR-4307, hsa-miR-4308, hsa-miR-4309, hsa-miR-431-5p, hsa-miR-4310, hsa-miR-4311, hsa-miR-4312, hsa-miR-4313, hsa-miR-4314, hsa-miR-4316, hsa-miR-4317, hsa-miR-4318, hsa-miR-4319, hsa-miR-432-3p, hsa-miR-432-5p, hsa-miR-4320,
hsa-miR-4322, hsa-miR-4323, hsa-miR-4324, hsa-miR-4325, hsa-miR-4326, hsa-miR-4327, hsa-miR-4328, hsa-miR-4329, hsa-miR-433-3p, hsa-miR-433-5p, hsa-miR-4330, hsa-miR-4418, hsa-miR-4420, hsa-miR-4421, hsa-miR-4422, hsa-miR-4423-3p, hsa-miR-4423-5p, hsa-miR-4424, hsa-miR-4425, hsa-miR-4426, hsa-miR-4427, hsa-miR-4428, hsa-miR-4429, hsa-miR-4430, hsa-miR-4432,
hsa-miR-4433a-3p, hsa-miR-4433a-5p, hsa-miR-4433b-3p, hsa-miR-4433b-5p, hsa-miR-4434, hsa-miR-4435, hsa-miR-4436a, hsa-miR-4436b-3p, hsa-miR-4436b-5p, hsa-miR-4437, hsa-miR-4438, hsa-miR-4439, hsa-miR-4441, hsa-miR-4443, hsa-miR-4445-3p, hsa-miR-4445-5p, hsa-miR-4446-3p, hsa-miR-4446-5p, hsa-miR-4447, hsa-miR-4448, hsa-miR-4449, hsa-miR-4450, hsa-miR-4451, hsa-miR-4452, hsa-miR-4453,
hsa-miR-4454, hsa-miR-4455, hsa-miR-4456, hsa-miR-4457, hsa-miR-4458, hsa-miR-4460, hsa-miR-4462, hsa-miR-4463, hsa-miR-4464, hsa-miR-4465, hsa-miR-4467, hsa-miR-4468, hsa-miR-4469, hsa-miR-4470, hsa-miR-4471, hsa-miR-4472, hsa-miR-4473, hsa-miR-4474-3p, hsa-miR-4474-5p, hsa-miR-4475, hsa-miR-4476, hsa-miR-4477a, hsa-miR-4477b, hsa-miR-4478, hsa-miR-4479,
hsa-miR-448, hsa-miR-4480, hsa-miR-4481, hsa-miR-4482-3p, hsa-miR-4482-5p, hsa-miR-4483, hsa-miR-4484, hsa-miR-4485-5p, hsa-miR-4486, hsa-miR-4487, hsa-miR-4488, hsa-miR-4489, hsa-miR-4490, hsa-miR-4491, hsa-miR-4492, hsa-miR-4493, hsa-miR-4494, hsa-miR-4495, hsa-miR-4496, hsa-miR-4497, hsa-miR-4498, hsa-miR-4499, hsa-miR-449a, hsa-miR-449b-3p, hsa-miR-449b-5p,
hsa-miR-449c-3p, hsa-miR-449c-5p, hsa-miR-4500, hsa-miR-4501, hsa-miR-4502, hsa-miR-4503, hsa-miR-4504, hsa-miR-4505, hsa-miR-4507, hsa-miR-4508, hsa-miR-4509, hsa-miR-450a-1-3p, hsa-miR-450a-2-3p, hsa-miR-450b-3p, hsa-miR-450b-5p, hsa-miR-4510, hsa-miR-4511, hsa-miR-4512, hsa-miR-4513, hsa-miR-4514, hsa-miR-4515, hsa-miR-4516, hsa-miR-4517, hsa-miR-4518, hsa-miR-4519,
hsa-miR-451a, hsa-miR-451b, hsa-miR-452-3p, hsa-miR-452-5p, hsa-miR-4520-2-3p, hsa-miR-4520-3p, hsa-miR-4521, hsa-miR-4523, hsa-miR-4524a-3p, hsa-miR-4524a-5p, hsa-miR-4524b-3p, hsa-miR-4524b-5p, hsa-miR-4525, hsa-miR-4526, hsa-miR-4527, hsa-miR-4528, hsa-miR-4529-3p, hsa-miR-4529-5p, hsa-miR-4530, hsa-miR-4531, hsa-miR-4533, hsa-miR-4534, hsa-miR-4535, hsa-miR-4536-5p, hsa-miR-4537,
hsa-miR-4538, hsa-miR-4539, hsa-miR-454-3p, hsa-miR-4540, hsa-miR-455-3p, hsa-miR-455-5p, hsa-miR-4632-3p, hsa-miR-4632-5p, hsa-miR-4633-3p, hsa-miR-4633-5p, hsa-miR-4634, hsa-miR-4635, hsa-miR-4636, hsa-miR-4637, hsa-miR-4638-5p, hsa-miR-4639-3p, hsa-miR-4639-5p, hsa-miR-4640-5p, hsa-miR-4641, hsa-miR-4642, hsa-miR-4643, hsa-miR-4644, hsa-miR-4645-3p, hsa-miR-4645-5p, hsa-miR-4646-3p,
hsa-miR-4646-5p, hsa-miR-4647, hsa-miR-4648, hsa-miR-4649-3p, hsa-miR-4649-5p, hsa-miR-4650-3p, hsa-miR-4650-5p, hsa-miR-4651, hsa-miR-4652-3p, hsa-miR-4652-5p, hsa-miR-4653-3p, hsa-miR-4653-5p, hsa-miR-4654, hsa-miR-4655-5p, hsa-miR-4656, hsa-miR-4657, hsa-miR-4658, hsa-miR-4659a-3p, hsa-miR-4659a-5p, hsa-miR-4659b-3p, hsa-miR-4659b-5p, hsa-miR-466, hsa-miR-4660, hsa-miR-4661-3p, hsa-miR-4661-5p,
hsa-miR-4662a-3p, hsa-miR-4662a-5p, hsa-miR-4662b, hsa-miR-4663, hsa-miR-4664-5p, hsa-miR-4665-3p, hsa-miR-4665-5p, hsa-miR-4666a-3p, hsa-miR-4666a-5p, hsa-miR-4666b, hsa-miR-4667-3p, hsa-miR-4667-5p, hsa-miR-4668-3p, hsa-miR-4668-5p, hsa-miR-4669, hsa-miR-4670-3p, hsa-miR-4670-5p, hsa-miR-4671-3p, hsa-miR-4671-5p, hsa-miR-4672, hsa-miR-4673, hsa-miR-4674, hsa-miR-4675, hsa-miR-4676-3p, hsa-miR-4676-5p,
hsa-miR-4677-3p, hsa-miR-4677-5p, hsa-miR-4678, hsa-miR-4679, hsa-miR-4680-3p, hsa-miR-4680-5p, hsa-miR-4682, hsa-miR-4683, hsa-miR-4684-3p, hsa-miR-4684-5p, hsa-miR-4685-3p, hsa-miR-4685-5p, hsa-miR-4686, hsa-miR-4687-3p, hsa-miR-4687-5p, hsa-miR-4688, hsa-miR-4689, hsa-miR-4690-3p, hsa-miR-4690-5p, hsa-miR-4691-3p, hsa-miR-4691-5p, hsa-miR-4692, hsa-miR-4693-3p, hsa-miR-4693-5p, hsa-miR-4694-3p,
hsa-miR-4695-3p, hsa-miR-4695-5p, hsa-miR-4696, hsa-miR-4697-3p, hsa-miR-4697-5p, hsa-miR-4698, hsa-miR-4699-3p, hsa-miR-4699-5p, hsa-miR-4700-3p, hsa-miR-4700-5p, hsa-miR-4701-3p, hsa-miR-4701-5p, hsa-miR-4703-3p, hsa-miR-4703-5p, hsa-miR-4704-3p, hsa-miR-4704-5p, hsa-miR-4705, hsa-miR-4706, hsa-miR-4707-3p, hsa-miR-4707-5p, hsa-miR-4708-3p, hsa-miR-4708-5p, hsa-miR-4709-3p, hsa-miR-4709-5p, hsa-miR-4710,
hsa-miR-4711-3p, hsa-miR-4711-5p, hsa-miR-4712-3p, hsa-miR-4712-5p, hsa-miR-4713-3p, hsa-miR-4713-5p, hsa-miR-4714-3p, hsa-miR-4714-5p, hsa-miR-4715-3p, hsa-miR-4715-5p, hsa-miR-4716-3p, hsa-miR-4716-5p, hsa-miR-4717-3p, hsa-miR-4717-5p, hsa-miR-4718, hsa-miR-4719, hsa-miR-4720-3p, hsa-miR-4720-5p, hsa-miR-4721, hsa-miR-4722-3p, hsa-miR-4722-5p, hsa-miR-4723-3p, hsa-miR-4723-5p, hsa-miR-4724-3p, hsa-miR-4724-5p
